Increased Liver Tumor Incidence MP:0008019
Mus musculus, Enrichr library MGI Mammalian Phenotype Level 4 2024

Set type: genes associated with a phenotype
Resource: http://www.informatics.jax.org/

Genes (32):
Acox2, Amfr, Apc, Bhmt, Brca1, Bub1, Cbx7, Cers2, Cul9, Fah, Fasl, Fen1, Fzr1, Gtf2ird1, Hat1, Krt18, Mfsd1, Msh2, Nr1h4, Nsmce2, Pinx1, Plk3, Rad50, Rassf1, Sav1,
Sod1, Sptbn1, Trim24, Trp53, Tspan33, Usp24, Xpa
